Organism: Mus musculus
Source: Gene Ontology annotations
Aspect: biological process
Further genes annotated only to more specific terms: 460
Evidence codes: IBA biological aspect of ancestor; IEA electronic annotation; IMP mutant phenotype; ISO sequence orthology; ISS sequence or structural similarity

Genes annotated directly (16):
- Akt1 (Akt serine/threonine kinase 1): acts upstream of or within, ISO
- Dync1li1 (dynein cytoplasmic 1 light intermediate chain 1): involved in, ISS; IEA; ISO
- Lpar1 (lysophosphatidic acid receptor 1): acts upstream of or within, ISO
- Lrrk2 (leucine-rich repeat kinase 2): involved in, IEA
- Lyset (lysosomal enzyme trafficking factor): involved in, ISS; IEA; ISO
- Mbtps1 (membrane-bound transcription factor peptidase, site 1): involved in, IEA; ISO
- Pld1 (phospholipase D1): involved in, IBA
- Pld2 (phospholipase D2): involved in, IBA
- Prkaa1 (protein kinase, AMP-activated, alpha 1 catalytic subunit): involved in, ISO; IEA
- Rab11a (RAB11A, member RAS oncogene family): involved in, IEA; ISO
- Rab11fip3 (RAB11 family interacting protein 3 (class II)): involved in, ISS; IEA; ISO
- Rab25 (RAB25, member RAS oncogene family): involved in, IEA; ISO
- Slc30a8 (solute carrier family 30 (zinc transporter), member 8): involved in, ISO; IEA
- Slc35d3 (solute carrier family 35, member D3): acts upstream of or within, IMP PMID:24550737
- Vamp2 (vesicle-associated membrane protein 2): acts upstream of or within, IMP PMID:18227281
- Wdr44 (WD repeat domain 44): involved in, ISS; IBA; IEA; ISO

GO term: regulation of vesicle-mediated transport
Any process that modulates the rate, frequency, or extent of vesicle-mediated transport, the directed movement of substances, either within a vesicle or in the vesicle membrane, into, out of or within a cell.
Identifier: GO:0060627
Parent terms: is a regulation of cellular process; is a regulation of transport
Regulates: regulates vesicle-mediated transport
Child terms with annotated genes: regulation of exocytosis (235); regulation of vesicle fusion (50); regulation of Golgi to plasma membrane protein transport (12); regulation of receptor-mediated endocytosis (146); regulation of ER to Golgi vesicle-mediated transport (13); regulation of synaptic vesicle cycle (20); regulation of transcytosis (3); regulation of retrograde transport, endosome to Golgi (6); regulation of retrograde vesicle-mediated transport, Golgi to ER (2); regulation of early endosome to late endosome transport (20); regulation of endocytic recycling (25); regulation of caveolin-mediated endocytosis (7)
